Organism: Mus musculus
Source: MSigDB 2026.2.Mm, Mammalian Phenotype Ontology

Members (20):
Cbfb, Cbl, Cyrib, Dock10, Dock11, Fasl, Il15, Irf1, Itk, Jak3, Jarid2, Lat, Map3k14, Ncaph2, Nfkb2, Pfdn1, Rassf5, Tnfsf11, Tsc22d3, Zap70

Gene list: MP_ABNORMAL_THYMUS_CELL_RATIO
deviation from the standard ratios of thymocyte subpopulations compared to control samples
Exact source: MP:0008827
